# Bowel Incontinence

Organism: Homo sapiens
Source: Enrichr library GeDiPNet 2023
Set type: genes associated with a disease
Resource: http://gedipnet.bicnirrh.res.in/

Genes (49):
- ABCD1 (ATP binding cassette subfamily D member 1)
- ADGRB2 (adhesion G protein-coupled receptor B2)
- ARSA (arylsulfatase A)
- ARVCF (ARVCF delta catenin family member)
- ATP13A2 (ATPase cation transporting 13A2)
- B2M (beta-2-microglobulin)
- BCR (BCR activator of RhoGEF and GTPase)
- C19orf12 (chromosome 19 open reading frame 12)
- COMT (catechol-O-methyltransferase)
- CRKL (CRK like proto-oncogene, adaptor protein)
- DACT1 (dishevelled binding antagonist of beta catenin 1)
- DSTYK (dual serine/threonine and tyrosine protein kinase)
- FA2H (fatty acid 2-hydroxylase)
- FLVCR1 (FLVCR choline and heme transporter 1)
- FMR1 (fragile X messenger ribonucleoprotein 1)
- FUZ (fuzzy planar cell polarity protein)
- GATAD2B (GATA zinc finger domain containing 2B)
- GP1BB (glycoprotein Ib platelet subunit beta)
- HGSNAT (heparan-alpha-glucosaminide N-acetyltransferase)
- HIRA (histone cell cycle regulator)
- HPSE2 (heparanase 2 (inactive))
- IRF2BPL (interferon regulatory factor 2 binding protein like)
- ISL1 (ISL LIM homeobox 1)
- JMJD1C (jumonji domain containing 1C)
- KMT2A (lysine methyltransferase 2A)
- LRIG2 (leucine rich repeats and immunoglobulin like domains 2)
- MAPK1 (mitogen-activated protein kinase 1)
- NAGLU (N-acetyl-alpha-glucosaminidase)
- NOP56 (NOP56 ribonucleoprotein)
- PLP1 (proteolipid protein 1)
- PSAP (prosaposin)
- RREB1 (ras responsive element binding protein 1)
- RTN2 (reticulon 2)
- SALL1 (spalt like transcription factor 1)
- SCN4A (sodium voltage-gated channel alpha subunit 4)
- SCN8A (sodium voltage-gated channel alpha subunit 8)
- SEC24C (SEC24 homolog C, COPII component)
- SGSH (N-sulfoglucosamine sulfohydrolase)
- SLC16A2 (solute carrier family 16 member 2)
- SLC9A6 (solute carrier family 9 member A6)
- SPG11 (SPG11 vesicle trafficking associated, spatacsin)
- TBCD (tubulin folding cofactor D)
- TBX1 (T-box transcription factor 1)
- TP63 (tumor protein p63)
- UFD1 (ubiquitin recognition factor in ER associated degradation 1)
- USP7 (ubiquitin specific peptidase 7)
- VANGL1 (VANGL planar cell polarity protein 1)
- VCP (valosin containing protein)
- ZFYVE26 (zinc finger FYVE-type containing 26)
